mechanoreceptor differentiation
Bos taurus, Gene Ontology annotations

The process in which a relatively unspecialized cell acquires specialized features of a mechanoreceptor, a cell specialized to transduce mechanical stimuli and relay that information centrally in the nervous system.

Identifier: GO:0042490
Parent terms: is a neuron differentiation
Child terms with annotated genes: neuromast hair cell differentiation (2); inner ear receptor cell differentiation (16)
Aspect: biological process
Evidence codes: IBA biological aspect of ancestor

Genes annotated directly (1):
- NTRK2 (neurotrophic receptor tyrosine kinase 2): involved in, IBA

Further genes annotated to more specific terms (18):
- ATP8B1 (ATPase phospholipid transporting 8B1)
- GRXCR1 (glutaredoxin and cysteine rich domain containing 1)
- IFT88 (intraflagellar transport 88)
- JAG1 (jagged canonical Notch ligand 1)
- KCNMA1 (potassium calcium-activated channel subfamily M alpha 1)
- KCNQ1 (potassium voltage-gated channel subfamily Q member 1)
- MYO3B (myosin IIIB)
- MYO6 (myosin VI)
- PAFAH1B1 (platelet activating factor acetylhydrolase 1b regulatory subunit 1)
- PLS1 (plastin 1)
- SLC44A4 (solute carrier family 44 member 4)
- SLC4A7 (solute carrier family 4 member 7)
- SOD1 (superoxide dismutase 1)
- TMEM132E (transmembrane protein 132E)
- TPRN (taperin)
- TSKU (tsukushi, small leucine rich proteoglycan)
- USH1C (USH1 protein network component harmonin)
- WHRN (whirlin)
